IDH3G (Homo sapiens): relations recorded in curated interaction databases

IDH3G interacts with ACO2 (BioGRID) [PMID 26344197]; ADRB2 (BioGRID) [PMID 23798571]; AGPS (BioGRID) [PMID 22939629]; AHSA1 (BioGRID) [PMID 26344197]; ANLN (BioGRID) [PMID 31586073, 33961781]; APEX1 (BioGRID) [PMID 28986522]; BCOR (BioGRID) [PMID 26687479]; BIRC3 (BioGRID) [PMID 30948266]; BPNT1 (BioGRID) [PMID 33961781]; CCNF (BioGRID) [PMID 36114006]; CDV3 (BioGRID) [PMID 22939629]; CFTR (IntAct) [PMID 36012204]; CIAO1 (IntAct/BioGRID) [PMID 24981860]; CLEC16A (BioGRID) [PMID 36538041]; CUL4A (BioGRID) [PMID 32235678]; EDF1 (BioGRID) [PMID 22939629]; EGFR (BioGRID) [PMID 28065597]; EP300 (BioGRID) [PMID 33742100]; ERCC6 (BioGRID) [PMID 31722399]; EZH2 (BioGRID) [PMID 36517590]; FAHD1 (BioGRID) [PMID 33961781]; FBXW7 (BioGRID) [PMID 33658012]; HNRNPK (BioGRID) [PMID 22939629]; HSPD1 (IntAct/BioGRID) [PMID 28514442, 33961781]; ICE2 (BioGRID) [PMID 33961781].
IDH3G interacts with IDH1 (BioGRID) [PMID 26344197]; IDH2 (BioGRID) [PMID 26344197]; IDH3A (IntAct/BioGRID/HPRD) [PMID 10677231, 14555658, 26186194, 26344197, 28098230, 28514442 and 2 more]; IDH3B (IntAct/BioGRID/HPRD) [PMID 10677231, 14555658, 26186194, 28514442, 31536960, 33961781 and 1 more]; KPNA2 (BioGRID) [PMID 26344197]; LRRK2 (IntAct) [PMID 31046837]; MALSU1 (BioGRID) [PMID 33961781]; MRPS7 (BioGRID) [PMID 33961781]; MYC (IntAct/BioGRID) [PMID 17314511]; OCIAD1 (BioGRID) [PMID 33961781]; PLEKHA4 (BioGRID) [PMID 31091453]; POU5F1 (BioGRID) [PMID 26687479]; PPP1R12A (BioGRID) [PMID 22939629]; PQBP1 (BioGRID) [PMID 22939629]; PRKD1 (BioGRID) [PMID 36736316]; PRKD2 (BioGRID) [PMID 36736316]; PRKD3 (BioGRID) [PMID 36736316]; PRKN (BioGRID) [PMID 35256949, 35509820]; PTH2R (BioGRID) [PMID 33961781]; RAB8A (BioGRID) [PMID 22939629]; RPL35A (BioGRID) [PMID 33961781]; SBDS (BioGRID) [PMID 22939629]; SCP2 (BioGRID) [PMID 22939629]; SERBP1 (BioGRID) [PMID 33961781]; SPR (BioGRID) [PMID 22939629].
IDH3G interacts with SUGP1 (BioGRID) [PMID 22939629]; TAF1 (BIND) [PMID 12808131]; TIMM44 (BioGRID) [PMID 22939629]; TRIM67 (BioGRID) [PMID 36215168]; UQCRFS1P1 (BioGRID) [PMID 22939629]; YARS2 (BioGRID) [PMID 33961781]; ZFYVE1 (BioGRID) [PMID 33499712].
IDH3G is affected by divalent metal cation (IntAct) [PMID 14555658, 14681455, 28098230].
IDH3G is in a complex with IDH3A (IntAct/CORUM) [PMID 14555658, 14681455, 28098230, 28139779]; IDH3B (IntAct/CORUM) [PMID 14555658, 14681455, 28098230, 28139779].